Gene set: Joint Diseases
Species: Homo sapiens
Database: Harmonizome dataset CTD Gene-Disease Associations
Link: http://ctdbase.org/detail.go?type=disease&acc=MESH:D007592
Set type: disease
Association: gene-disease associations by manual literature curation
Measurement: association by literature curation

Genes (12):
LTF, SPP1, PPARA, IL6, VCAM1, IL1B, IFNG, DDIT3, TNF, CYP3A4, IL4, NFKB1
